# sex organ(WBbt:0008422)

Organism: Caenorhabditis elegans
Source: WormEnrichr library Anatomic Associations WormBase 2018
Set type: genes associated with an anatomical structure

Genes (382):
aak-2, aakg-5, abce-1, ace-3, acn-1, acs-3, adr-1, adt-1, adt-2, aldo-1, alg-1, alg-2, alx-1, amx-2, ant-1.1, apa-2, apl-1, apm-1, apm-3, apx-1, arf-1, arf-5, arf-6, ari-1.1, asna-1,
atf-2, atf-6, atf-8, bar-1, baz-2, bec-1, bed-3, bli-4, bli-5, blmp-1, bus-18, C08E3.13, cacn-1, cah-2, cah-3, cah-4, cah-5, ccdc-55, ccm-3, cdc-42, cdk-4, ceh-13, ceh-2, ceh-20, ceh-48,
ceh-83, ceh-88, cgt-2, che-14, chhy-1, chup-1, clh-3, clp-1, clp-7, cogc-3, col-130, col-19, cox-6C, cpl-1, cpn-3, cpz-1, crml-1, crp-1, csb-1, cst-1, cul-2, cuti-1, cwc-15, cwn-1, cyd-1,
daf-12, daf-16, daf-18, daf-41, dbd-13, dgn-1, dhs-31, did-2, dma-1, dmd-6, dnj-27, dnpp-1, dop-4, doxa-1, dpy-22, dpy-31, dre-1, drr-2, dsh-1, dve-1, eaf-1, eak-7, eat-17, eel-1, egg-6,
egl-18, egl-47, egli-1, ell-1, elo-6, elpc-1, elpc-3, epi-1, epn-1, exc-4, exoc-7, F42A8.1, F44A2.3, F47B8.8, F55H12.4, fahd-1, far-3, fkh-7, fkh-9, flcn-1, flh-2, fln-2, fshr-1, gap-2, glb-12,
gly-13, gly-3, goa-1, gon-14, gos-28, grl-25, gst-30, hda-1, hen-1, hex-2, hex-5, hgrs-1, hlh-30, hmg-1.1, hrpc-1, hsp-16.2, hsp-43, hst-3.2, hut-1, ifa-1, ifb-1, ife-2, igcm-3, ing-3, ins-1,
ins-10, ins-15, ins-17, ins-18, ins-28, ins-3, ins-4, ins-5, ins-7, ins-8, inx-12, inx-5, inx-8, inx-9, irk-1, K05B2.2, K10C3.4, kcc-1, kin-10, kin-19, klf-3, lat-1, let-4, let-526, let-607,
let-7, lgg-1, lgg-2, lim-8, lim-9, lin-10, lin-11, lin-17, lin-18, lin-29, lin-54, lips-7, lir-3, lis-1, lit-1, lnkn-1, lrk-1, mab-7, magi-1, mai-1, mboa-7, mec-8, memo-1, mett-10, mig-14,
mig-22, mir-1022, mir-52, mir-53, mir-80, mir-84, miz-1, mls-1, mnm-2, mom-2, mom-5, mps-1, mtm-1, mtm-9, nab-1, nas-27, nas-36, nas-37, nas-7, nck-1, nekl-3, nex-1, nfi-1, ngat-1, nhr-132,
nhr-206, nhr-208, nhr-213, nhr-40, nhr-41, nhr-57, nhr-58, nhr-71, nhr-85, nhr-91, nhx-8, nlp-13, nlp-15, nlp-3, nlp-7, nmy-2, nog-1, nra-2, nra-4, nsf-1, nstp-4, nurf-1, oma-1, pacs-1, pan-1,
paqr-3, par-1, pas-5, pat-12, pat-2, pat-3, peb-1, pen-2, pfn-1, pink-1, pkc-3, plc-1, pmpl-1, png-1, pop-1, pptr-1, prkl-1, pst-2, ptc-3, puf-8, R01E6.5, R04F11.5, R07G3.8, rab-6.1, rab-6.2,
rad-23, rbc-1, rbpl-1, reps-1, rer-1, rga-2, rhr-2, rhy-1, rig-4, riok-1, rncs-1, rnf-121, rpn-10, rsbp-1, rsf-1, sam-10, scav-3, sdn-1, sec-10, sel-2, sem-2, ser-3, ser-5, set-1, set-18,
sft-4, shn-1, sma-9, smf-1, smf-3, smo-1, snap-29, snf-12, snr-5, sod-3, spas-1, sqv-1, sqv-4, sqv-5, srap-1, src-2, srp-6, sta-2, sti-1, stn-2, sup-17, sup-21, sup-24, sup-28, sup-29,
sup-33, sup-34, sup-5, sup-7, sur-7, syg-1, syg-2, tag-123, tat-2, tat-3, tba-6, teg-1, tmem-184, toh-1, tra-3, trpa-1, trxr-1, trxr-2, tsp-15, tsp-17, tsp-21, ttm-1, txdc-9, tyra-3, uev-1,
ufm-1, unc-115, unc-23, unc-32, unc-60, unc-62, unc-64, unc-71, unc-73, unc-78, unc-87, vang-1, vav-1, vha-19, vha-5, vig-1, vps-32.1, vps-52, vrk-1, W09C5.1, wdr-5.1, wts-1, yap-1, zfp-2, zig-3,
zip-4, zipt-7.1, ZK632.12, ZK795.3, ZK829.7, ztf-2, ztf-6
